nor-spermidine metabolic process
Mus musculus, Gene Ontology annotations

The chemical reactions and pathways involving nor-spermidine, a compound related to spermidine, N-(3-aminopropyl)-1,4-diaminobutane.

Identifier: GO:0046204
Synonyms: nor-spermidine metabolism
Parent terms: is a polyamine metabolic process
Aspect: biological process
Evidence codes: IEA electronic annotation; ISO sequence orthology

Genes annotated directly (1):
- Sat2 (spermidine/spermine N1-acetyl transferase 2): involved in, IEA; ISO
